Organism: Rattus norvegicus
Source: Gene Ontology annotations
Aspect: biological process
Evidence codes: IDA direct assay; IGI genetic interaction; IMP mutant phenotype; ISO sequence orthology

Genes annotated directly (4):
- Cx3cl1 (C-X3-C motif chemokine ligand 1): involved in, ISO
- Ptger2 (prostaglandin E receptor 2): involved in, IDA PMID:14715958
- Cx3cr1 (C-X3-C motif chemokine receptor 1): involved in, IGI with UniProtKB:P78423 (part of negative regulation of apoptotic signaling pathway) PMID:10869418
- Lcn2 (lipocalin 2): involved in, IMP PMID:32174475

GO term: negative regulation of hippocampal neuron apoptotic process
Any process that stops, prevents, or reduces the frequency, rate or extent of cell death by apoptotic process in hippocampal neurons.
Identifier: GO:0110091
Parent terms: is a negative regulation of neuron apoptotic process; is a regulation of hippocampal neuron apoptotic process
Regulates: negatively regulates hippocampal neuron apoptotic process
